Organism: Homo sapiens
Source: Harmonizome dataset GeneSigDB Published Gene Signatures
Set type: PubMedID
Association: gene-PubMedID associations by PubMedID of publication reporting gene signature
Measurement: association by data aggregation

Genes (17):
AQP9, BNIP3, CEACAM1, ERBB3, F9, FKBP4, FMO5, GHR, HSD3B1, LBP, PDZK1, PLS3, PTER, RELN, SC5D, SULT1D1P, TFPI2

Gene list: 16953557-table2
Study: PMID:16953557
Link: http://genesigdb.org/genesigdb/signaturedetail.jsp?signatureId=16953557-table2
